peptide hormone secretion (GO:0030072)
Mus musculus, miEAA, GO Annotations indirect mature

microRNAs (28):
mmu-miR-467g, mmu-miR-1943-5p, mmu-miR-466p-3p, mmu-miR-466c-3p, mmu-miR-466l-5p, mmu-miR-466a-3p, mmu-miR-297b-3p, mmu-miR-511-3p, mmu-miR-184-3p, mmu-miR-17-5p, mmu-miR-466e-3p, mmu-miR-1187, mmu-miR-466m-3p, mmu-miR-466b-3p, mmu-miR-466a-5p, mmu-miR-466d-3p, mmu-miR-466e-5p, mmu-miR-466k, mmu-miR-1198-5p, mmu-miR-883a-5p, mmu-miR-1b-5p, mmu-miR-466n-5p, mmu-miR-5125, mmu-miR-466d-5p, mmu-miR-466i-5p,
mmu-miR-105, mmu-miR-466p-5p, mmu-miR-466o-3p
